Gene-disease associations from all sources, text mining included, DisGeNET
Organism: Homo sapiens

Maxillary Neoplasms: SMO
Maxillary Retroposition: PRRX1
Maxillary Retrusion: PRRX1
Maxillary Sinus Carcinoma: ACKR3
Maxillary Sinus Neoplasms: TAPBP
Maxillofacial Abnormalities: MTHFR, COL3A1
Maxillonasal dysplasia, Binder type: CHD7
Maximal Midexpiratory Flow Rate: TUBGCP6
Maximal Voluntary Ventilation: FHIT
May-Thurner Syndrome: F5, TRI-AAT9-1
McLeod neuroacanthocytosis syndrome: PANK2
Measles with complication: TNF
Mechanical phlebitis: TNF
Meckel syndrome type 3: TMEM67, PGD, MKS1
Meconium peritonitis: ENPP1
Medial calcification of large arteries: ABCC6, STAT1
Medial calcification of medium-sized arteries: ABCC6
Medial deviation of the foot: CANT1
Medial rotation of the medial malleolus: FBN1
Medially deviated second toe: BMP2, BMPR1B, GDF5
Median Neuropathy: PMP22, PXMP2
Median cleft palate: ALX3, LBR, ZSWIM6
Mediastinal Cyst: SMARCB1
Mediastinal Emphysema: IFIH1, MLLT10
Mediastinal Hodgkin Lymphoma: SMUG1
Mediastinal Leiomyosarcoma: SMUG1
Mediastinal Lymphangioma: PIK3CA
Mediastinal Lymphoma: JAK2, SOCS1, SMUG1, CMAS
Mediastinal Mixed Embryonal Carcinoma and Teratoma: IGHV1-12
Mediastinal Myeloid Sarcoma: TP53
Mediastinal Paraganglioma: CALM1, CALM2, CALM3, KRIT1, CAMKMT
Mediastinal seminoma: POU5F1, POU5F1P3, POU5F1P4
Mediastinal teratoma: SNRPN
Medium chain dicarboxylic aciduria: ACADM
Medullary Cystic Kidney Disease Type 2: UMOD, GLI2, KCNJ1, MUC1, HNF1B
Medullary cystic kidney disease 1: MUC1, UMOD, HNF1B, NPHP3, INVS
Medullary cysts: SDCCAG8
Medullary sponge kidney disease: GDNF, LAMA2
Medulloblastoma of cerebellum: PTGDS
Medulloblastoma with extensive nodularity: SUFU, VSNL1, TCL1A, TCL1B
